# GO0060789 hair follicle placode formation

Organism: Mus musculus
Source: miEAA, miRWalk GO mature

microRNAs (8):
- mmu-miR-124-3p
- mmu-miR-133a-3p
- mmu-miR-1a-3p
- mmu-miR-200a-3p
- mmu-miR-301b-3p
- mmu-miR-324-3p
- mmu-miR-340-5p
- mmu-miR-9-5p
